Organism: Candida tropicalis MYA-3404
Source: Gene Ontology annotations
Aspect: biological process
Evidence codes: IEA electronic annotation

Genes annotated directly: acts upstream of or within, IEA (4):
- VPS41 (Vps41p)
- SAC1 (phosphatidylinositol-3-phosphatase)
- CTRG_01393 (uncharacterized protein)
- YPT72 (Rab family GTPase)

Further genes annotated to more specific terms (1):
VRP1

GO term: vacuole fusion
Merging of two or more vacuoles, or of vacuoles and vesicles within a cell to form a single larger vacuole.
Identifier: GO:0097576
Parent terms: is a vacuole organization; is a organelle fusion
Child terms with annotated genes: vacuole fusion, non-autophagic (1)
